Phenotype: Excessive dental attrition
Species: Homo sapiens
Database: Human Phenotype Ontology gene annotations
Description: A higher than expected amount of attrition of teeth, as menifested by loss of tooth characteristics including rounding or sharpening of incisal edges, loss of cusps, and fracturing of teeth, to an extent that is deemed more than would be expected at a given age.
Identifier: HP:4000181
Synonyms: Excessive tooth attrition; Excessive wear and tear on teeth
Parent terms: is a Abnormal dental morphology

Genes with this phenotype in their diseases (1):
- NSD1 (nuclear receptor binding SET domain protein 1): Sotos syndrome (OMIM:117550, 8/8)
